Organism: Macaca mulatta
Source: Gene Ontology annotations
Aspect: biological process
Evidence codes: IEA electronic annotation

Genes annotated directly (1):
- GRXCR1 (glutaredoxin and cysteine rich domain containing 1): involved in, IEA

Further genes annotated to more specific terms (1):
PLS1

GO term: vestibular receptor cell development
The process whose specific outcome is the progression of a vestibular receptor cell over time, from its formation to the mature structure. Cell development does not include the steps involved in committing a cell to a specific fate.
Identifier: GO:0060118
Synonyms: vestibular hair cell development
Parent terms: is a inner ear receptor cell development; part of vestibular receptor cell differentiation
Child terms with annotated genes: vestibular receptor cell morphogenesis (1)
